Organism: Homo sapiens
Source: MSigDB 2026.2.Hs, Human Phenotype Ontology

Members (5):
DDHD1, PNPT1, RAB3A, SLC12A6, VCP

Gene set: HP_ABOLISHED_VIBRATION_SENSE
Abolished vibration sense. A complete loss of the ability to perceive vibration. [https://orcid.org/0000-0002-0736-9199]
Exact source: HP:0006944
